Gene set: finger
Species: Homo sapiens
Database: Harmonizome dataset Phosphosite Textmining Biological Term Annotations
Description: Any of the five terminating members of the hand, a digit of the forelimb. (BRENDA Tissue and Enzyme Source Ontology, BTO_0004669)
Set type: biological term
Association: protein-biological term associations by occurrence of biological term in abstracts of publications describing phosphosite on protein
Measurement: association by text-mining

Genes (71):
- AKT1 (AKT serine/threonine kinase 1)
- APLF (aprataxin and PNKP like factor)
- ATF2 (activating transcription factor 2)
- ATM (ATM serine/threonine kinase)
- BCL6 (BCL6 transcription repressor)
- BIRC5 (baculoviral IAP repeat containing 5)
- CBL (Cbl proto-oncogene)
- CBLB (Cbl proto-oncogene B)
- CBLC (Cbl proto-oncogene C)
- CCDC50 (coiled-coil domain containing 50)
- CDKN1B (cyclin dependent kinase inhibitor 1B)
- CIZ1 (CDKN1A interacting zinc finger protein 1)
- EGFR (epidermal growth factor receptor)
- EPHB6 (EPH receptor B6)
- ERBB2 (erb-b2 receptor tyrosine kinase 2)
- ESR1 (estrogen receptor 1)
- GATA1 (GATA binding protein 1)
- GATA4 (GATA binding protein 4)
- GLI3 (GLI family zinc finger 3)
- GLIS2 (GLIS family zinc finger 2)
- GRIA1 (glutamate ionotropic receptor AMPA type subunit 1)
- H2AX (H2A.X variant histone)
- HDAC2 (histone deacetylase 2)
- HERC2 (HECT and RLD domain containing E3 ubiquitin protein ligase 2)
- IKBKB (inhibitor of nuclear factor kappa B kinase subunit beta)
- IKBKG (inhibitor of nuclear factor kappa B kinase regulatory subunit gamma)
- IKZF1 (IKAROS family zinc finger 1)
- IRF3 (interferon regulatory factor 3)
- KAT6A (lysine acetyltransferase 6A)
- KLF5 (KLF transcription factor 5)
- LAT (linker for activation of T cells)
- MAPK1 (mitogen-activated protein kinase 1)
- MAPK3 (mitogen-activated protein kinase 3)
- MAZ (MYC associated zinc finger protein)
- MECOM (MDS1 and EVI1 complex locus)
- MET (MET proto-oncogene, receptor tyrosine kinase)
- MORC2 (MORC family CW-type zinc finger 2)
- MYB (MYB proto-oncogene, transcription factor)
- MZF1 (myeloid zinc finger 1)
- NCOA3 (nuclear receptor coactivator 3)
- NFKBIA (NFKB inhibitor alpha)
- NR1I3 (nuclear receptor subfamily 1 group I member 3)
- ODF1 (outer dense fiber of sperm tails 1)
- PCGF6 (polycomb group ring finger 6)
- PHF20 (PHD finger protein 20)
- PIP4K2B (phosphatidylinositol-5-phosphate 4-kinase type 2 beta)
- PLCG1 (phospholipase C gamma 1)
- POLR2A (RNA polymerase II subunit A)
- PRKCZ (protein kinase C zeta)
- PRKD1 (protein kinase D1)
- PRKN (parkin RBR E3 ubiquitin protein ligase)
- RAF1 (Raf-1 proto-oncogene, serine/threonine kinase)
- RIMS1 (regulating synaptic membrane exocytosis 1)
- RLIM (ring finger protein, LIM domain interacting)
- RNF11 (ring finger protein 11)
- SIAH2 (siah E3 ubiquitin protein ligase 2)
- SNAI1 (snail family transcriptional repressor 1)
- SP1 (Sp1 transcription factor)
- SP7 (Sp7 transcription factor)
- SPRY2 (sprouty RTK signaling antagonist 2)
- SRC (SRC proto-oncogene, non-receptor tyrosine kinase)
- SYK (spleen associated tyrosine kinase)
- TTC3 (tetratricopeptide repeat domain 3)
- UHRF1 (ubiquitin like with PHD and ring finger domains 1)
- VAV1 (vav guanine nucleotide exchange factor 1)
- WT1 (WT1 transcription factor)
- YY1 (YY1 transcription factor)
- ZFP36 (ZFP36 zinc finger CCCH-type)
- ZNF148 (zinc finger protein 148)
- ZNF622 (zinc finger protein 622)
- ZNF692 (zinc finger protein 692)
